Organism: Schizosaccharomyces pombe
Source: Gene Ontology annotations
Aspect: biological process
Evidence codes: IBA biological aspect of ancestor; IEA electronic annotation; IMP mutant phenotype; ISO sequence orthology

Genes annotated directly (2):
- rok1 (ATP-dependent RNA helicase Rok1): involved in, IEA; IBA
- rps2802 (40S ribosomal protein eS28): involved in, IMP PMID:18820293; IBA

Genes annotated directly: involved in, IBA (13):
- lsm6 (U6 snRNP-associated protein Lsm6)
- rio1 (RIO family protein kinase)
- rps2801 (40S ribosomal protein eS28)
- rio2 (RIO family protein kinase)
- tsr401 (20S rRNA accumulation protein 4)
- bud22 (BUD22 family ribosome small subunit biogenesis protein)
- dip2 (U3 snoRNA associated protein Dip2)
- rps1902 (40S ribosomal protein eS19)
- nop14 (U3 snoRNP protein Nop14)
- snu13 (U3 snoRNP-associated protein Snu13)
- nob1 (ribosome biogenesis protein Nob1)
- rps1901 (40S ribosomal protein eS19)
- trm112 (methyltransferase complex regulatory subunit Trm112)

Genes annotated directly: involved in, ISO (15):
utp14, nan1, rrp12, utp22, utp16, mpp10, utp11, tsr402, utp15, SPOM_SPBC1105.01, SPOM_SPAC630.06C, SPOM_SPAC8F11.04, tif310, fyv7, rrp9

Further genes annotated to more specific terms (52):
- bfr2 (traub family ribosome biogenesis protein)
- bms1 (GTP-binding protein Bms1)
- cdh1 (SSU rRNA dimethylase)
- dhx37 (ATP-dependent RNA helicase Dhr1)
- efg1 (rRNA-processing protein)
- enp1 (bystin family U3 and U14 snoRNA associated protein)
- enp2 (rRNA processing protein Enp2)
- esf2 (U3 snoRNP-associated protein Esf2)
- faf1 (rRNA processing protein Faf1)
- kri1 (krr family protein)
- lcp5 (U3 snoRNP-associated protein Lcp5)
- nat10 (rRNA/tRNA cytidine N-acetyltransferase)
- noc4 (Mak21 family protein)
- nop9 (RNA-binding protein Nop9)
- pop100 (Rnase P/MRP subunit)
- pop23 (Rnase P/MRP subunit)
- pop4 (Rnase P/MRP subunit)
- pop5 (Rnase P/MRP subunit Pop5)
- pop7 (Rnase P/MRP subunit Pop7)
- pop8 (RNase P and RNase MRP subunit Pop8)
- pwp2 (U3 snoRNP-associated protein Utp1)
- rcl1 (rRNA processing protein)
- rmp1 (ribonuclease MRP complex subunit)
- rpl701 (RNase MRP subunit, ribosomal protein L7-like Rpl701)
- rpp1 (RNA-binding RNA processing protein Rpp1)
- rpp21 (RNase MRP subunit)
- rpp40 (Rnase P subunit)
- rps13 (40S ribosomal protein uS15)
- rps1601 (40S ribosomal protein uS9)
- rps1602 (40S ribosomal protein uS9)
- rps21 (40S ribosomal protein S21)
- rrp36 (rRNA processing protein Rrp36)
- rrp5 (U3 snoRNP-associated protein Rrp5)
- rrs1 (ribosome biogenesis protein Rrs1)
- slx9 (ribosome biogenesis protein)
- sof1 (U3 snoRNP-associated protein Sof1)
- tsr1 (ribosome biogenesis protein Tsr1)
- tsr2 (rRNA processing protein Tsr2)
- utp10 (U3 snoRNP-associated protein Utp10)
- utp13 (U3 snoRNP-associated protein Utp13)
- utp18 (putative CGI-48 family protein)
- utp20 (U3 snoRNP protein Utp20)
- utp23 (rRNA processing protein Utp23)
- utp24 (rRNA endonuclease Utp24)
- utp25 (U3 associated protein Utp25)
- utp3 (U3 snoRNP-associated protein Utp3)
- utp4 (U3 snoRNP protein Utp4)
- utp5 (U3 snoRNP-associated protein Utp5)
- utp502 (ribonucleoprotein complex protein Utp502)
- utp6 (U3 snoRNP-associated protein Utp6)
- utp7 (U3 snoRNP-associated protein Utp7)
- utp8 (protein Utp8)

GO term: maturation of SSU-rRNA
Any process involved in the maturation of a precursor Small SubUnit (SSU) ribosomal RNA (rRNA) molecule into a mature SSU-rRNA molecule.
Identifier: GO:0030490
Synonyms: SSU-rRNA maturation
Parent terms: is a rRNA processing; part of ribosomal small subunit biogenesis
Child terms with annotated genes: maturation of SSU-rRNA from tricistronic rRNA transcript (SSU-rRNA, 5.8S rRNA, LSU-rRNA) (53); rRNA acetylation involved in maturation of SSU-rRNA (1)
